Transcription factor: ZNF17 (zinc finger protein 17)
Species: Homo sapiens
Database: ChEA3, Enrichr query co-occurrence library
Content: the 300 genes that most often appear with the factor in gene lists submitted for enrichment analysis

Co-occurring genes (298):
EGR1, FEM1C, POLR1B, POLR1G, ZNF551, ZNF616, ZNF304, ZNF92, NCOA3, ZNF776, ZNF224, ZNF480, ZNF566, GNPDA1, ZNF416, ZNF211, ZNF627, ZNF749, ZNF227, ZNF417, ZNF548, ZNF772, GDF15, ZNF606, ZNF134,
EPRS1, ZNF615, ZNF543, ZNF443, HHAT, HOOK2, ZNF14, ZNF701, ZNF181, ZNF845, ZNF607, ZNF45, ZNF567, ZNF28, ZNF708, ZFP14, ZNF549, ZNF426, PLPPR3, CELSR1, ZNF180, BCLAF1, ZNF419, MYC, ZNF107,
ZNF302, ZNF253, ZNF268, LRIG1, ZNF529, ZNF613, ARID5B, GEMIN4, ZNF594, ZNF267, ZNF101, SGK1, ZNF283, ZNF146, EXOSC2, ZNF260, ZNF586, DNAAF2, ZNF195, ZNF614, LONP1, ZNF189, ZNF254, ZNF823, CTDSP2,
PRMT6, CISD2, ZNF226, ZNF256, ZZZ3, CHD9, VRK1, ZNF10, PDPK1, RBAK, TYW2, ZNF354A, ZNF564, SRCAP, ZSCAN32, ZNF773, ZNF559, CHD6, ZIK1, DDIT4, ABCB1, THBS1, ZSCAN12, ARHGEF3, MATR3,
ZNF530, SLC38A2, ZNF766, ZNF507, ZNF273, MELTF, MAT2A, ZNF420, ZNF12, ZNF680, TFAM, CADPS2, BHLHE40, ZNF35, B3GNT2, ZNF93, ZNF836, BTG2, PXDN, KBTBD8, HOOK3, ZNF345, ZNF440, ZNF320, FASTKD1,
JUN, MTHFD2, ZFP82, AURKB, ZNF571, ZNF547, ZNF264, TXNIP, PCF11, ZNF160, ZNF468, ZNF91, ZNF550, ZNF235, TENT4B, NFKBIA, KLHL24, SMIM29, ZNF441, ZNF30, GADD45B, COLEC11, SRSF6, ZFP30, ZBTB24,
FOS, TSC22D1, ZNF678, ZNF611, RIOK2, RRS1, RHOB, HBP1, LARP4, RNF138, POLR2D, LCOR, ZNF175, ZNF234, ZNF431, FANCA, CCN2, FAM117B, MRTFA, PRKCSH, ID3, MXD1, BMAL1, NOL11, FAM53C,
PSAT1, ZNF585A, ZNF608, ZNF649, ZNF765, ZSCAN29, DIDO1, HOOK1, ARRDC4, DDX60, ZFP62, DDX17, ZNF184, WDCP, ZNF138, ZNF790, ZNF329, ZNF569, ZNF460, ADM, XPO4, ZNF48, ZNF274, ZNF85, ZNF136,
CXCR4, DDR2, CPEB4, SOX4, ZNF583, RNF141, ZNF350, ZNF700, MSANTD4, ZNF83, EFNA2, IVNS1ABP, PIGU, MCM2, RBM12B, HERC5, PKN1, SIRT1, ZNF84, GTF3C4, NAA15, TRAF3, IGF1R, RSL1D1, DUSP12,
CYP1B1, THOC1, ZNF585B, ZNF121, ZNF714, ZNF141, ZNF793, DYRK1A, PDE4DIP, NFIA, CEBPZ, HINFP, BCOR, PPM1H, CDK5R1, OSER1, MX1, SRFBP1, ZNF252P, ZNF557, ZNF324, PRNP, RBM12, VSIG2, COASY,
TIGD2, SLC7A5, SYNCRIP, AMD1, YPEL2, HEATR1, RMI1, EIF4A2, WDR4, AKAP8, POLR1C, ZNF639, ZNF570, VLDLR, SLC38A1, MLF2, FGFR1, TPM1, E2F3, FAM169A, WAPL, GATD3, ZBTB9, MYO5B, GRPEL2,
ZNF780A, ZBED5, UBE2S, DHCR7, CDKN2AIP, SH3BGRL2, DDX21, DUSP6, SMAD4, NOLC1, ZNF791, ZNF502, ZNF75A, ZNF780B, ZNF493, ZNF470, ZNF544, ATOSA, RGS2, RRP15, NAT10, ZNF112, RHOU
